Compound: TANGERETIN
Species: Homo sapiens
Database: DGIdb

Targets (4):
- ABCB1 (ATP binding cassette subfamily B member 1): DTC
- ALDH1A1 (aldehyde dehydrogenase 1 family member A1): DTC
- CYP3A4 (cytochrome P450 family 3 subfamily A member 4): DTC
- RAPGEF4 (Rap guanine nucleotide exchange factor 4): DTC
